# Hypersensitivity vasculitis

Organism: Homo sapiens
Source: Enrichr library Rare Diseases GeneRIF ARCHS4 Predictions
Set type: genes associated with a disease
Resource: https://www.ncbi.nlm.nih.gov/gene/about-generif

Genes (200):
GBP2 CTSZ GRN LAP3 RIPK1 TPCN1 ZC3H12A CTSH NR1H3 STAB1 AMPD3 GADD45B CTSD PDGFB CEBPD ARHGEF10L C1QC SECTM1 FURIN GSN SIGLEC1 CSF1R SDF4 FLVCR2 TNS3
LRP1 SLCO2B1 TAP1 LAMP1 HEXB GPR84 PRKCD IFNGR2 TYMP SPI1 FAM20C TICAM1 CD4 MMP19 TCIRG1 PPP1R18 NECTIN2 ANPEP CD14 SBNO2 BCL3 NPC2 HCK C1QB TNFRSF14
SOCS3 GNAI2 PLEKHM2 PIK3R5 CCR1 FOSL2 PARP12 RAB7B H6PD TMBIM1 EPAS1 PLAUR TSPAN4 CHMP4B MOB3C SLC15A3 ICAM1 TRIM25 PXDC1 HLA-E IRF5 CD163 CTDSP1 NUCB1 SQOR
PNPLA6 SELENOP FOLR2 TNFRSF1A C3AR1 ARHGEF11 PILRA VSIG4 C1R LILRB2 EMILIN2 PLEKHO2 SIRPA CD274 ANXA11 ARAP1 A2M ARSA TYROBP TNIP1 ABCD1 ACSL1 SPHK1 GRAMD1A ELL
C2 PFKFB3 C1S XXBAC-BPG116M5.17 RRBP1 NINJ1 UNC93B1 STAT3 TOM1 CD81 MSC SLC43A2 LILRB5 CTSB OSCAR RAB20 OGFR IL13RA1 CFB TRAF1 TGFBR2 HNMT CMKLR1 CYP27A1 TPP1
DRAM1 TLR2 SIGLEC9 PML ARHGAP31 CAPG C1RL CEBPB SPSB1 CTSA CCRL2 CREG1 PSAP MAN2B1 GRINA PIM3 SERPINA1 MYO9B EHD1 KHNYN TMEM127 IFI30 RNF19B CD68 CXCL16
C1QA CHST15 ITGAX SRC NAGLU VASP LITAF IER3 PLXND1 GNS TFE3 ENG DHX58 MVP RASSF4 RELB CTSL FCGRT CCR5 KCNQ1 LILRB4 FTL STAT6 EFHD2 SLAMF7
HLA-A IL4R C4A CYBA TBC1D2B TRIP10 SLC2A6 TGOLN2 HELZ2 RAB5C TNFRSF1B METRNL MAP2K3 ACP2 NFKB2 MAPKAPK2 PPARD LRP10 PARP10 LGMN CD40 LGALS9 GAA TNFAIP2 MGAT1
